Caudal Duplication Anomaly
Homo sapiens, Rat Genome Database disease ontology annotations

Identifier: DOID:9002004
Parent terms: is a Congenital Abnormalities
Evidence codes: EXP inferred from experiment; IAGP association of genotype and phenotype

Genes annotated directly (1):
- AXIN1 (axin 1): EXP from CTD; IAGP from OMIM
